Abnormal Hippocampus Morphology MP:0000807
Mus musculus, Enrichr library MGI Mammalian Phenotype Level 4 2024

Set type: genes associated with a phenotype
Resource: http://www.informatics.jax.org/

Genes (98):
- Abi2 (abl interactor 2)
- Agpat1 (1-acylglycerol-3-phosphate O-acyltransferase 1)
- Aldh2 (aldehyde dehydrogenase 2, mitochondrial)
- Ap3m2 (adaptor-related protein complex 3, mu 2 subunit)
- Apoe (apolipoprotein E)
- Bad (BCL2-associated agonist of cell death)
- Basp1 (brain abundant, membrane attached signal protein 1)
- Bcan (brevican)
- Bcl2l11 (BCL2 like 11)
- Bid (BH3 interacting domain death agonist)
- Brinp1 (bone morphogenic protein/retinoic acid inducible neural specific 1)
- Cadm1 (cell adhesion molecule 1)
- Cd81 (CD81 antigen)
- Cdk5r1 (cyclin dependent kinase 5, regulatory subunit 1)
- Cdkn1b (cyclin dependent kinase inhibitor 1B)
- Cep55 (centrosomal protein 55)
- Cers6 (ceramide synthase 6)
- Chd7 (chromodomain helicase DNA binding protein 7)
- Clcn3 (chloride channel, voltage-sensitive 3)
- Cln3 (CLN3 lysosomal/endosomal transmembrane protein, battenin)
- Col4a1 (collagen, type IV, alpha 1)
- Cripto (cripto, EGF-CFC family member)
- Dab1 (disabled 1)
- Dbn1 (drebrin 1)
- Dcx (doublecortin)
- Cit (citron)
- Dmrta2 (doublesex and mab-3 related transcription factor like family A2)
- Dscam (DS cell adhesion molecule)
- Fabp7 (fatty acid binding protein 7, brain)
- Foxc1 (forkhead box C1)
- Fyn (Fyn proto-oncogene, Src family tyrosine kinase)
- Gal (galanin and GMAP prepropeptide)
- Grn (granulin)
- Hprt1 (hypoxanthine phosphoribosyltransferase 1)
- Hsd11b1 (hydroxysteroid 11-beta dehydrogenase 1)
- Htt (huntingtin)
- Jam3 (junction adhesion molecule 3)
- Katnip (katanin interacting protein)
- Kcnq3 (potassium voltage-gated channel, subfamily Q, member 3)
- Kif14 (kinesin family member 14)
- Kif1b (kinesin family member 1B)
- Klk8 (kallikrein related-peptidase 8)
- L1cam (L1 cell adhesion molecule)
- Ldlr (low density lipoprotein receptor)
- Lhx6 (LIM homeobox protein 6)
- Limk1 (LIM domain kinase 1)
- Lrfn2 (leucine rich repeat and fibronectin type III domain containing 2)
- Man2b1 (mannosidase 2, alpha B1)
- Map1b (microtubule-associated protein 1B)
- Map2 (microtubule-associated protein 2)
- Mapk8ip3 (mitogen-activated protein kinase 8 interacting protein 3)
- Mboat7 (membrane bound O-acyltransferase domain containing 7)
- Mecp2 (methyl CpG binding protein 2)
- Mt3 (metallothionein 3)
- Mycbp2 (MYC binding protein 2, E3 ubiquitin protein ligase)
- Ncald (neurocalcin delta)
- Neurod1 (neurogenic differentiation 1)
- Nfia (nuclear factor I/A)
- Nfix (nuclear factor I/X)
- Npas3 (neuronal PAS domain protein 3)
- Nrp1 (neuropilin 1)
- Nsmf (NMDA receptor synaptonuclear signaling and neuronal migration factor)
- Pafah1b1 (platelet-activating factor acetylhydrolase, isoform 1b, subunit 1)
- Pcnt (pericentrin (kendrin))
- Pex7 (peroxisomal biogenesis factor 7)
- Plxna3 (plexin A3)
- Pomgnt1 (protein O-linked mannose beta 1,2-N-acetylglucosaminyltransferase)
- Pou3f3 (POU domain, class 3, transcription factor 3)
- Ppargc1a (peroxisome proliferative activated receptor, gamma, coactivator 1 alpha)
- Ppp1r9b (protein phosphatase 1, regulatory subunit 9B)
- Ppt1 (palmitoyl-protein thioesterase 1)
- Prickle1 (prickle planar cell polarity protein 1)
- Prnp (prion protein)
- Pura (purine rich element binding protein A)
- Reln (reelin)
- Rsph9 (radial spoke head 9 homolog (Chlamydomonas))
- Sardh (sarcosine dehydrogenase)
- Slc9a6 (solute carrier family 9 (sodium/hydrogen exchanger), member 6)
- Socs7 (suppressor of cytokine signaling 7)
- Sod2 (superoxide dismutase 2, mitochondrial)
- Sox11 (SRY (sex determining region Y)-box 11)
- Sp4 (trans-acting transcription factor 4)
- St8sia2 (ST8 alpha-N-acetyl-neuraminide alpha-2,8-sialyltransferase 2)
- Suz12 (SUZ12 polycomb repressive complex 2 subunit)
- Thra (thyroid hormone receptor alpha)
- Tph2 (tryptophan hydroxylase 2)
- Trib2 (tribbles pseudokinase 2)
- Trim67 (tripartite motif-containing 67)
- Trp73 (transformation related protein 73)
- Tuba1a (tubulin, alpha 1A)
- Vac14 (Vac14 homolog (S. cerevisiae))
- Vangl2 (VANGL planar cell polarity 2)
- Zbtb18 (zinc finger and BTB domain containing 18)
- Zdhhc7 (zinc finger, DHHC domain containing 7)
- Zfp423 (zinc finger protein 423)
- Zfp521 (zinc finger protein 521)
- Zic3 (zinc finger protein of the cerebellum 3)
- Zic5 (zinc finger protein of the cerebellum 5)
